Organism: Homo sapiens
Source: ChEA3 tissue library, other lower GI
Content: genes co-expressed with the factor in samples of this tissue

Co-expressed genes (300):
SPANXN3, UGT3A1, SLC7A7, EGF, OR2AT4, SCPEP1, RRAGD, VSTM2B, MUC13, OLFM3, AGXT2, PLAGL2, RAB29, OSBP2, PKLR, MYO7A, CPVL, FMO1, TFEC, PAH, GNS, SULT1C2, UPK3A, SPANXN2, UNC5CL,
TTYH2, FLRT3, GNPDA1, MUC17, NELL2, CAMKV, KEL, MAF, RGN, CLDN2, P2RX1, MELTF, CHST13, APOB, GATA6, CUBN, PRKG2, THRB, SCG2, GALC, UGT3A2, PPIP5K1, MRPS21P1, SLCO4C1, RNF224,
APOA1, FN3K, SLC17A5, RP11-570P14.1, PNMA3, SLC5A12, SERPINA1, NEUROD1, NEU1, PIPOX, IGSF9, IL22RA1, CYP2W1, FBXO2, RENBP, RP11-407N17.3, ASAH1, POFUT1, UNC93A, CELP, MYBPHL, NCAPD2P1, OAT, CLIC5, HPN,
SMLR1, SSX2IP, LPGAT1, SLC7A10, CIB2, C19orf84, AGT, ADGRG4, MAMDC4, F7, LGMN, PDZD7, GLS, HNF4A, CEBPA, TMT1B, RAB3D, RP1-232L24.5, NEO1, OR2AT2P, MEP1A, SLC2A2, XPNPEP2, MST1, CCL25,
MYOM3, RP1-241P17.4, CACNA1E, EPHX2, CILK1, RP11-527L4.9, OCA2, ACVR1C, NFATC2, DENND5B, FGFR3, ABCC2, HADH, DAB1, HIF3A, BMP5, IGF2BP3, SOFU1, CELF3, RP1-232L24.4, ACE2, NOL4L, ST6GAL1, SULT2A1, HEPH,
ISX, FOXP4, SLC5A6, SELENOP, SLC46A3, TRIM63, CTSA, CPS1, LTA4H, ABCC6, CLCN5, PARP4P1, ATP6V1B2, RPL7P1, SLC18A1, C3orf22, ELOVL7, SLC6A20, FOLH1B, MYORG, ALDH18A1, PRR5L, LGALS2, SIPA1L3, USH1C,
ALDH5A1, SLC19A3, ENPP7, ERBB3, SERPINA2, VN1R48P, RNF128, CTD-2287O16.1, IL40, ENC1, ALDH1B1, KLHL13, SNRPEP2, ZNF189, STX3, ATRN, ATP8A1, FGFR4, UCN3, NCOA1, HEXB, AC007325.2, CD68, NIPAL1, BTNL3,
PARP1P1, CASK, HNF1A, REEP1, NPTN, NCR3LG1, SLC39A5, DUSP16, ENTPD7, CLDN9, VPS35, B3GNT3, IGFALS, SMAD7, PITX2, XXBAC-B444P24.10, CLDN6, MAPK13, IGSF3, PPIAP22, UGT8, REG4, ASS1, GFRA3, NLRP14,
WIPF3, AC090498.1, MCOLN3, CRACD, MED12L, ADGRB2, CRYBA2, TMEM45B, CCK, NHSL1, SFXN3, LRRC19, RP11-815N9.2, CPXM2, F2RL1, LY75, BTNL8, KIF3B, PIGZ, PTPRF, SLC9A3, ARID3A, GK, KRT25, NEUROD6,
MST1P2, PVR, GATA5, ADD3, GCNT1, AFM, DSP, PRXL2B, PDE3A, NIPSNAP1, CICP11, VIL1, LL0XNC01-16G2.1, LGMNP1, DKK4, TSPAN13, GIPC2, GALNT1, RPL31P28, ERHP1, CDX2, RP1-172B20.6, TRIM21, PPARA, PCSK1,
ACO1, C6, GUCY2C, IGF2BP1, RBP2, PRODH, CORO2A, TCP10L2, RFX6, ACSS1, PBLD, NEDD4L, NTS, PCYOX1L, EML4, ATP1B3, ACVR1B, TJP2, GRIK4, SOX6, C2orf72, KCNK16, PRDM16, PLEKHB2, ALDH1L1,
MYO7B, TMEM38B, RBBP4P5, AGMAT, GPD1, TMEM164, MST1L, SLITRK4, MAPKAPK3, MLN, PLA2G12A, PTK2B, LY75-CD302, SOAT2, ANXA13, MRO, ANKS4B, AC009014.3, ERAP1, CYP2B7P, PRR18, TFEB, CYSRT1, TBC1D1, SLC35D1

Transcription factor: NKX1-2 (NK1 homeobox 2)
